microRNA set: vesicle fusion with vesicle (GO:0061782)
Species: Rattus norvegicus
Database: miEAA, GO Annotations indirect mature

microRNAs (3):
rno-miR-292-5p rno-miR-30a-5p rno-miR-30e-5p
